Organism: Homo sapiens
Source: Harmonizome dataset HMDB Metabolites of Enzymes
Set type: metabolite
Association: protein-metabolite associations by manual literature curation
Measurement: association by literature curation

Genes (34):
- APOA1 (apolipoprotein A1)
- APOA4 (apolipoprotein A4)
- APOA5 (apolipoprotein A5)
- APOB (apolipoprotein B)
- APOC3 (apolipoprotein C3)
- APOE (apolipoprotein E)
- CD36 (CD36 molecule (CD36 blood group))
- CEL (carboxyl ester lipase)
- CES1 (carboxylesterase 1)
- CETP (cholesteryl ester transfer protein)
- CPT1A (carnitine palmitoyltransferase 1A)
- CPT1B (carnitine palmitoyltransferase 1B)
- CPT2 (carnitine palmitoyltransferase 2)
- DGAT1 (diacylglycerol O-acyltransferase 1)
- DGAT2 (diacylglycerol O-acyltransferase 2)
- LIPA (lipase A, lysosomal acid type)
- LIPC (lipase C, hepatic type)
- LIPE (lipase E, hormone sensitive type)
- LIPF (lipase F, gastric type)
- LIPG (lipase G, endothelial type)
- LPL (lipoprotein lipase)
- MGLL (monoglyceride lipase)
- MOGAT1 (monoacylglycerol O-acyltransferase 1)
- MOGAT2 (monoacylglycerol O-acyltransferase 2)
- MOGAT3 (monoacylglycerol O-acyltransferase 3)
- MTTP (microsomal triglyceride transfer protein)
- P4HB (prolyl 4-hydroxylase subunit beta)
- PLB1 (phospholipase B1)
- PNLIP (pancreatic lipase)
- PNLIPRP1 (pancreatic lipase related protein 1)
- PNLIPRP2 (pancreatic lipase related protein 2 (gene/pseudogene))
- PNPLA3 (patatin like domain 3, 1-acylglycerol-3-phosphate O-acyltransferase)
- PNPLA4 (patatin like domain 4, phospholipase and triacylglycerol lipase)
- SLC27A1 (solute carrier family 27 member 1)

Gene set: TG(20:2n6/15:0/18:4(6Z,9Z,12Z,15Z))
Link: http://www.hmdb.ca/metabolites/HMDB53284
